Organism: Homo sapiens
Source: Human Phenotype Ontology gene annotations

Genes with this phenotype in their diseases (10):
- ZMPSTE24 (zinc metallopeptidase STE24): mandibuloacral dysplasia with type B lipodystrophy (OMIM:608612, 1/1)
- LIPE (lipase E, hormone sensitive type): LIPE-related familial partial lipodystrophy (ORPHA:435660, obligate)
- CIDEC (cell death inducing DFFA like effector c): CIDEC-related familial partial lipodystrophy (ORPHA:435651, obligate)
- PPARG (peroxisome proliferator activated receptor gamma): PPARG-related familial partial lipodystrophy (OMIM:604367); PPARG-related familial partial lipodystrophy (ORPHA:79083, very frequent)
- NOTCH3 (notch receptor 3): familial partial lipodystrophy type 1 (OMIM:608600)
- PLIN1 (perilipin 1): PLIN1-related familial partial lipodystrophy (ORPHA:280356, very frequent)
- LMNA (lamin A/C): Autosomal semi-dominant severe lipodystrophic laminopathy (ORPHA:280365, frequent); familial partial lipodystrophy, Dunnigan type (OMIM:151660, 121/121); mandibuloacral dysplasia with type A lipodystrophy (OMIM:248370); 1 more
- CAV1 (caveolin 1): partial lipodystrophy, congenital cataracts, and neurodegeneration syndrome (OMIM:606721)
- POLD1 (DNA polymerase delta 1, catalytic subunit): mandibular hypoplasia-deafness-progeroid syndrome (OMIM:615381, 4/4)
- PCYT1A (phosphate cytidylyltransferase 1A, choline): Congenital Generalized Lipodystrophy Type 5 (OMIM:620680, 2/2)

Further genes annotated to more specific terms (1):
LMNB2

Phenotype: Loss of subcutaneous adipose tissue in limbs
Loss (disappearance) of previously present subcutaneous fat tissue in arm or leg.
Identifier: HP:0003635
Synonyms: Loss of fat tissue below the skin in limbs; Loss of subcutaneous adipose tissue from extremities
Parent terms: is a Adipose tissue loss
Child terms with annotated genes: Loss of subcutaneous adipose tissue from upper limbs (1)
